Phenotype: utilization of nitrogen source: abnormal (aromatic amino acid)
Species: Saccharomyces cerevisiae S288C
Database: Saccharomyces Genome Database phenotype annotations
Parent terms: is a utilization of nitrogen source: abnormal

Genes whose perturbation gives this phenotype (1):
- ARO8 (bifunctional 2-aminoadipate transaminase/aromatic-amino-acid:2-oxoglutarate transaminase): unspecified, classical genetics, unable to utilize tyrosine, phenylalanine, tryptophan, or a mixture of the three, as nitrogen source PMID:9491082
